presynaptic active zone organization
Drosophila melanogaster, Gene Ontology annotations

A process that results in the assembly, arrangement of constituent parts, or disassembly of a presynaptic active zone.

Identifier: GO:1990709
Synonyms: presynaptic active zone organisation
Parent terms: is a cellular component organization; part of synapse organization
Child terms with annotated genes: maintenance of presynaptic active zone structure (14); presynaptic active zone assembly (4)
Aspect: biological process
Evidence codes: IGI genetic interaction; IMP mutant phenotype

Genes annotated directly (8):
- Liprin-alpha (Liprin-alpha): involved in, IMP PMID:27526206
- sick (sickie): involved in, IMP PMID:36095217
- Lrp4 (LDL receptor related protein 4): involved in, IMP PMID:28606304; IMP PMID:38738619
- Rbp (RIM-binding protein): involved in, IGI with brp PMID:27526206
- brp (bruchpilot): involved in, IGI with Rbp PMID:27526206
- SH3PX1 (SH3 and PX domain containing 1): involved in, IMP PMID:26567222
- Srpk79D (Serine-arginine protein kinase at 79D): involved in, IGI with Lrp4 PMID:28606304; IMP PMID:38738619
- RhoGAP100F (Rho GTPase activating protein at 100F): involved in, IMP PMID:27526206

Further genes annotated to more specific terms (12):
- alpha-Spec (alpha Spectrin)
- beta-Spec (beta Spectrin)
- CG42795 (uncharacterized protein)
- Dyb (Dystrobrevin)
- Dys (Dystrophin)
- Fife (fife)
- Nlg2 (Neuroligin 2)
- Rab3 (Rab3)
- Rim (Rab3 interacting molecule)
- Synj (Synaptojanin)
- Ten-a (Tenascin accessory)
- Ten-m (Tenascin major)
